Structure: unsegmented mesenchyme
Species: Mus musculus
Database: Alliance of Genome Resources curated wild-type expression
Identifier: EMAPA:37054
Parent terms: part of paraxial mesenchyme
Child terms with annotated genes: trunk unsegmented mesenchyme (147); tail unsegmented mesenchyme (171)
Aspect: anatomical structure

Genes expressed here (102):
- Rarg (retinoic acid receptor, gamma): (TS17, RNA in situ) PMID:12486767; (TS15, RNA in situ) PMID:12486767
- Arhgef6 (Rac/Cdc42 guanine nucleotide exchange factor 6): (TS15, RT-PCR) PMID:24038871
- Hoxb1 (homeobox B1): (TS12, RNA in situ) PMID:11511348
- Twist1 (twist basic helix-loop-helix transcription factor 1): (TS15, RNA in situ) PMID:24038871; (TS15, RNA in situ) PMID:8812055
- Daam2 (dishevelled associated activator of morphogenesis 2): (TS15, RNA in situ) PMID:24038871; (TS15, RT-PCR) PMID:24038871
- Hoxb8 (homeobox B8): (TS14, RNA in situ) PMID:7915198; (TS13, RNA in situ) PMID:7915198
- Epha4 (Eph receptor A4): (TS14, RNA in situ) PMID:10330372; (TS19, RNA in situ) PMID:17490632
- Epha7 (Eph receptor A7): (TS15, RNA in situ) PMID:24038871; (TS15, RT-PCR) PMID:24038871
- Cyp26a1 (cytochrome P450, family 26, subfamily a, polypeptide 1): (TS14, RNA in situ) PMID:20801112; (TS17, RNA in situ) PMID:20801112; 1 more
- Meox2 (mesenchyme homeobox 2): (TS15, RT-PCR) PMID:24038871; (TS15, RNA in situ) PMID:24038871
- Lin28a (lin-28 homolog A): (TS13, RNA in situ) PMID:31301196; (TS14, RNA in situ) PMID:31301196
- Heyl (hairy/enhancer-of-split related with YRPW motif-like): (TS15, RNA in situ) PMID:24038871
- Hes7 (hes family bHLH transcription factor 7): (TS14, RNA in situ) PMID:11260262; (TS14, RNA in situ) PMID:18045842; 9 more
- Zic2 (zinc finger protein of the cerebellum 2): (TS15, RNA in situ) PMID:21211521; (TS14, RNA in situ) PMID:17490632; 2 more
- Dll3 (delta like canonical Notch ligand 3): (TS14, RNA in situ) PMID:9690473; (TS14, RNA in situ) PMID:10330372; 2 more
- Eya2 (EYA transcriptional coactivator and phosphatase 2): (TS13, RNA in situ) PMID:9006082
- Maml3 (mastermind like transcriptional coactivator 3): (TS17, RNA in situ) PMID:17362910; (TS15, RNA in situ) PMID:17362910; 2 more
- Ccn1 (cellular communication network factor 1): (TS14, RNA in situ) PMID:18682743
- Fbln1 (fibulin 1): (TS13, knock-in reporter) PMID:18538758; (TS14, knock-in reporter) PMID:18538758; 3 more
- Taf10 (TATA-box binding protein associated factor 10): (TS15, immunohistochemistry) PMID:28893950
- Mesp2 (mesoderm posterior 2): (TS13, RNA in situ) PMID:10330372; (TS13, RNA in situ) PMID:18045842; 13 more
- Osr1 (odd-skipped related transcription factor 1): (TS12, RNA in situ) PMID:15196959
- Nkd2 (naked cuticle 2): (TS15, RNA in situ) PMID:17362910; (TS17, RNA in situ) PMID:17362910
- Snai1 (snail family zinc finger 1): (TS15, RNA in situ) PMID:17362910
- Dmrt2 (doublesex and mab-3 related transcription factor 2): (TS12, RNA in situ) PMID:21203428; (TS15, RT-PCR) PMID:24038871; 1 more
- Dnm3os (dynamin 3, opposite strand): (TS15, RNA in situ) PMID:24038871
- Dnm3 (dynamin 3): (TS15, RT-PCR) PMID:24038871
- Glcci1 (glucocorticoid induced transcript 1): (TS15, RNA in situ) PMID:17362910
- Fgf8 (fibroblast growth factor 8): (TS17, RNA in situ) PMID:22819676; (TS17, RNA in situ) PMID:25652402; 4 more
- Gli3 (GLI-Kruppel family member GLI3): (TS15, RNA in situ) PMID:14602680
- Sim1 (single-minded family bHLH transcription factor 1): (TS12, RNA in situ) PMID:8927054; (TS13, RNA in situ) PMID:8927054; 1 more
- Epha3 (Eph receptor A3): (TS15, RNA in situ) PMID:24038871
- Dll1 (delta like canonical Notch ligand 1): (TS15, RNA in situ) PMID:17116431; (TS15, RNA in situ) PMID:9153393; 11 more
- Spry2 (sprouty RTK signaling antagonist 2): (TS13, RNA in situ) PMID:21203428; (TS13, RNA in situ) PMID:18045842; 1 more
- Notch2 (notch 2): (TS14, RNA in situ) PMID:9690473
- Tbx6 (T-box 6): (TS15, immunohistochemistry) PMID:15986483; (TS12, immunohistochemistry) PMID:40663586; 10 more
- Sall4 (spalt like transcription factor 4): (TS19, RNA in situ) PMID:30401915; (TS20, RNA in situ) PMID:30401915; 3 more
- Gli2 (GLI-Kruppel family member GLI2): (TS15, RNA in situ) PMID:14602680
- Pakap (paralemmin A kinase anchor protein): (TS15, RT-PCR) PMID:24038871
- Golga2 (golgin A2): (TS15, immunohistochemistry) PMID:17664336
- Cldn11 (claudin 11): (TS15, RT-PCR) PMID:24038871
- Ndrg2 (N-myc downstream regulated gene 2): (TS13, RNA in situ) PMID:22819676; (TS15, RNA in situ) PMID:22819676
- Srf (serum response factor): (TS15, RNA in situ) PMID:25020278
- Kdm7a (lysine (K)-specific demethylase 7A): (TS13, RNA in situ) PMID:33257809
- Hoxd1 (homeobox D1): (TS15, RNA in situ) PMID:11511348; (TS15, RNA in situ) PMID:35770682; 4 more
- Spry1 (sprouty RTK signaling antagonist 1): (TS15, RNA in situ) PMID:20459789; (TS13, RNA in situ) PMID:20459789; 3 more
- Hoxb5 (homeobox B5): (TS13, RNA in situ) PMID:2458220
- Tcf7l2 (transcription factor 7 like 2, T cell specific, HMG box): (TS15, RNA in situ) PMID:17362910; (TS13, RNA in situ) PMID:17362910
- Gdf11 (growth differentiation factor 11): (TS14, RNA in situ) PMID:20801112
- Mmp9 (matrix metallopeptidase 9): (TS15, RT-PCR) PMID:24038871
- Psen1 (presenilin 1): (TS15, RNA in situ) PMID:9153393
- Dlk1 (delta like non-canonical Notch ligand 1): (TS16, RNA in situ) PMID:24860997; (TS18, RNA in situ) PMID:24860997; 2 more
- Spry4 (sprouty RTK signaling antagonist 4): (TS14, knock-in reporter) PMID:29964027; (TS13, knock-in reporter) PMID:29964027
- Pcsk5 (proprotein convertase subtilisin/kexin type 5): (TS13, RNA in situ) PMID:28446132; (TS17, RNA in situ) PMID:18706457; 1 more
- Hes5 (hes family bHLH transcription factor 5): (TS13, RNA in situ) PMID:28648899; (TS13, RNA in situ) PMID:10330372; 7 more
- Fgf18 (fibroblast growth factor 18): (TS15, knock-in reporter) PMID:31290205; (TS20, RNA in situ) PMID:31290205; 2 more
- Hoxb6 (homeobox B6): (TS13, RNA in situ) PMID:26718008; (TS15, RNA in situ) PMID:26718008
- Hey1 (hairy/enhancer-of-split related with YRPW motif 1): (TS15, RNA in situ) PMID:11076679; (TS15, RNA in situ) PMID:10403790; 3 more
- Rest (RE1-silencing transcription factor): (TS13, RNA in situ) PMID:10734093
- Uncx (UNC homeobox): (TS15, RNA in situ) PMID:18445292
- Hes3 (hes family bHLH transcription factor 3): (TS13, RNA in situ) PMID:10330372; (TS14, RNA in situ) PMID:10330372
- Fzd8 (frizzled class receptor 8): (TS15, RNA in situ) PMID:15261835
- Cltc (clathrin heavy chain): (TS15, immunohistochemistry) PMID:17664336
- Lfng (LFNG O-fucosylpeptide 3-beta-N-acetylglucosaminyltransferase): (TS17, RT-PCR) PMID:24165510; (TS17, RNA in situ) PMID:28710810; 21 more
- Hoxa1 (homeobox A1): (TS12, RNA in situ) PMID:11511348
- Fn1 (fibronectin 1): (TS17, immunohistochemistry) PMID:25652402; (TS12, RNA in situ) PMID:26845241
- Meox1 (mesenchyme homeobox 1): (TS17, RNA in situ) PMID:11002339; (TS13, RNA in situ) PMID:15196959; 4 more
- Fap (fibroblast activation protein): (TS15, RNA in situ) PMID:24038871; (TS15, RT-PCR) PMID:24038871
- Aldh1a2 (aldehyde dehydrogenase family 1, subfamily A2): (TS17, RNA in situ) PMID:22819676
- Gpc3 (glypican 3): (TS13, RNA in situ) PMID:17107664
- Lin7a (lin-7 homolog A, crumbs cell polarity complex component): (TS15, RT-PCR) PMID:24038871
- Dusp4 (dual specificity phosphatase 4): (TS15, RNA in situ) PMID:21300886
- Msgn1 (mesogenin 1): (TS13, RNA in situ) PMID:22546692; (TS12, RNA in situ) PMID:17668009; 2 more
- Hes1 (hes family bHLH transcription factor 1): (TS14, RNA in situ) PMID:10330372; (TS13, RNA in situ) PMID:10330372
- Mid1 (midline 1): (TS15, RT-PCR) PMID:24038871
- Nrarp (Notch-regulated ankyrin repeat protein): (TS17, RNA in situ) PMID:35429490
- Hoxa7 (homeobox A7): (TS13, RNA in situ) PMID:9724755
- Zic3 (zinc finger protein of the cerebellum 3): (TS19, RNA in situ) PMID:26294094; (TS21, RNA in situ) PMID:26294094; 5 more
- Jag1 (jagged 1): (TS13, RNA in situ) PMID:10330372
- Sin3a (SIN3 transcription regulator family member A): (TS13, RNA in situ) PMID:10734093
- Hey2 (hairy/enhancer-of-split related with YRPW motif 2): (TS17, RNA in situ) PMID:11076679; (TS15, RNA in situ) PMID:11076679; 1 more
- Notch1 (notch 1): (TS17, western) PMID:24560643; (TS17, western) PMID:35429490; 10 more
- Dusp6 (dual specificity phosphatase 6): (TS13, RNA in situ) PMID:18045842
- Cer1 (cerberus 1, DAN family BMP antagonist): (TS14, RNA in situ) PMID:10330372
- Wbp11 (WW domain binding protein 11): (TS15, immunohistochemistry) PMID:33276377
- T (brachyury, T-box transcription factor T): (TS16, RNA in situ) PMID:11002339; (TS15, RNA in situ) PMID:17490632; 4 more
- Wnt3a (WNT family member 3A): (TS17, RNA in situ) PMID:22819676; (TS13, RNA in situ) PMID:22546692; 2 more
- Dock2 (dedicator of cyto-kinesis 2): (TS15, RNA in situ) PMID:24038871
- Pax3 (paired box 3): (TS15, RNA in situ) PMID:28893950
- S100a4 (S100 calcium binding protein A4): (TS15, RT-PCR) PMID:24038871
- Eya1 (EYA transcriptional coactivator and phosphatase 1): (TS13, RNA in situ) PMID:9006082
- Gpc4 (glypican 4): (TS13, RNA in situ) PMID:22761013
- Gbx2 (gastrulation brain homeobox 2): (TS13, RNA in situ) PMID:16530751
- Ripply2 (ripply transcriptional repressor 2): (TS12, RNA in situ) PMID:18045842; (TS14, RNA in situ) PMID:18045842
- Foxc2 (forkhead box C2): (TS15, RNA in situ) PMID:15664398
- Hoxd3 (homeobox D3): (TS14, RNA in situ) PMID:11511348; (TS12, RNA in situ) PMID:11511348
- Lrrk2 (leucine-rich repeat kinase 2): (TS13, RNA in situ) PMID:20403420
- Frmd4a (FERM domain containing 4A): (TS15, RT-PCR) PMID:24038871
- Ifitm1 (interferon induced transmembrane protein 1): (TS19, knock-in reporter) PMID:23115618; (TS15, knock-in reporter) PMID:23115618; 2 more
- Lef1 (lymphoid enhancer binding factor 1): (TS17, RNA in situ) PMID:22819676; (TS14, immunohistochemistry) PMID:16892173; 1 more
- Axin2 (axin 2): (TS15, RNA in situ) PMID:17362910; (TS15, RNA in situ) PMID:21300886; 2 more
- Sdc4 (syndecan 4): (TS15, RT-PCR) PMID:24038871

Further genes annotated to more specific terms (190):
Abca1, Add3, Adgrg6, Amer1, Aplnr, Arg1, Arl4a, Arl4d, Baz2a, Bcat2, Bcl2l11, Bcl9l, Bmp4, Bnip3, Btg2, Cav1, Cd44, Cdca4, Cdh2, Cdh3, Cdk12, Cdk13, Cdx2, Cdx4, Chst7,
Cited1, Cited2, Clstn2, Col2a1, Cox19, Crabp1, Crabp2, Cxcr4, Dact1, Dkk1, Dlg1, Dsp, Dvl2, Efna1, Efna3, Efnb2, Egr1, Eogt, Epb41l3, Epha1, Ets2, Etv4, Etv5, Ezh1, Fabp7,
Fam181b, Fbn2, Fgf17, Fgf3, Fgf4, Fgf9, Fgfr1, Firre, Foxb1, Foxc1, Foxd2, Foxn2, Frzb, Fscn1, Fst, Fzd1, Fzd3, Fzd7, Gadd45g, Gfpt1, Gli1, Gpr15lg, Greb1, Greb1l, Grem1,
Has2, Hipk2, Hnrnpl, Hnrnpu, Hoxa5, Hoxb13, Hoxb7, Hoxc13, Hoxc6, Hoxd13, Hoxd9, Hspg2, Id1, Igsf8, Inka1, Ipo8, Ism1, Itga5, Klf10, Lama1, Lamp1, Ldb1, Lhfpl2, Lifr, Limch1,
Lpar1, Lrrtm3, Magi1, Mapk1, Mapk3, Mboat2, Mcc, Meg3, Meis2, Mesp1, Mest, Mib1, Mir107, Mpzl2, Mtf2, Mtm1, Myc, Myocd, Nab1, Nbl1, Ncam1, Nkd1, Nupr1, Ociad1, P3h2,
Palld, Pax7, Pax9, Pcdh19, Pcdh8, Pdgfra, Pdzrn3, Peli3, Pgm5, Phlda1, Piwil4, Pkdcc, Ptch1, Ptk7, Ptma, Rbm22, Rbp1, Rbpj, Rflna, Rftn1, Rhpn2, Ripply1, Ror2, Rspo3, S1pr3,
S1pr5, Sall1, Scrib, Sdc1, Selenop, Sfrp1, Sfrp2, Shisa2, Shroom3, Sin3b, Six1, Skil, Slc35a3, Slc35a5, Sp5, Spred2, Stra6, Synm, Tbx18, Tcf15, Tes, Tle3, Tle4, Tlr5, Tmed2,
Tnfrsf19, Tpm1, Trim28, Trub2, Ubc, Ugp2, Vcan, Vtn, Vwa2, Yaf2, Zeb1, Zfp217, Zfp503, Zfp62, Zic5
